Organism: Homo sapiens
Source: Human Phenotype Ontology gene annotations

Genes with this phenotype in their diseases (1):
- SF3B2 (splicing factor 3b subunit 2): craniofacial microsomia 1 (OMIM:164210, 2/8)

Phenotype: Duplicated tragus
A complete or partial duplication of the tragus; expected to lie anterior to the normal tragus.
Identifier: HP:0011270
Synonyms: Accessory tragus; Tragus, duplicated
Parent terms: is a Abnormal tragus morphology
